MEIS3 (Meis homeobox 3)
Homo sapiens, ChEA3, Enrichr query co-occurrence library

Content: the 300 genes that most often appear with the factor in gene lists submitted for enrichment analysis

Co-occurring genes (299):
PXDN, BHLHE40, EGR1, COL1A1, CACNA1A, ITM2C, NCOA3, FOS, SERPINE2, LRIG1, SERPINB8, DLEC1, COL5A1, SMIM29, PTP4A3, HOOK2, DDR2, AURKB, TNC, CHD6, MN1, PMEPA1, ID2, EEF1A2, CCDC80,
VCAN, FGFR1, DPYSL2, COL6A2, JUNB, BASP1, NR2F1, CDH2, FN1, MMP2, LPAR1, MRC2, LOXL2, COL5A2, COL6A1, ATF3, GDF15, THBS1, SPARC, CREB3L1, TGFBI, MEIS2, CYP1B1, MAP1B, DCLK1,
PDE2A, VIM, PDGFRB, CADM1, ID3, EPAS1, CCN2, ARL4C, CRMP1, IGFBP4, NRP1, GAS6, CELSR1, APLP1, JUN, COL4A1, COL4A2, PCDH7, SOCS3, TIMP3, NRXN2, SULF2, COL3A1, FANCA, CDKN1A,
LGALS1, FSCN1, CKB, IGFBP5, MLF2, AKAP12, SOX4, SYNPO, ENC1, COL18A1, DPYSL3, CCN1, COL1A2, CDH11, ANK1, NCAM1, C1D, MEIS1, HHAT, PLK2, SLC43A2, APOE, CCND1, FZD9, OLFML3,
TINAGL1, MRTFA, TIMP2, RHOB, PGF, TAGLN, THY1, NES, NREP, NR4A1, PBX1, MAFB, GATD3, SERPINF1, ETS1, IGF2, MAF, ADAMTS1, BTG2, AXL, PKNOX2, GNG2, CLIP3, PREX1, CRIP2,
KLF6, L1CAM, WNT5A, VEGFA, C3, TPM1, SLC22A17, TGFB2, CXCL10, POLR2D, HTRA1, PALM, NCALD, ZEB2, CAMK2N1, PKN1, SPOCK1, GSN, CRABP2, SDC3, DUSP4, NOTCH3, ROBO1, LTBP1, CXCR4,
C1QTNF1, SLC2A3, CCND2, KLF4, CMTM3, TWIST1, CACNB3, TGM2, TXNIP, EGR2, SERPINE1, MYL9, ADAM19, IGFBP3, LOX, OLFM1, MDK, LOXL1, TMEM132A, NAPSA, RCN3, CDKN1C, CEBPB, PDGFB, SEMA6A,
PLPPR3, MFAP2, LTBP4, FADS1, NRCAM, GAS1, SULF1, EFEMP2, HOOK1, GLIPR2, NDRG1, FSTL1, VSIG2, PCDHB16, UNC5B, SLIT1, LTBP3, PRUNE2, SLC4A3, PDGFRA, DDIT4, STMN3, ASS1, CXCL12, DACT1,
COLEC11, HSPB1, RTN1, DBN1, FBN1, ABCA1, PLXND1, TSHZ3, PDZRN3, PLAUR, BGN, EPHA2, CHST15, DUSP6, SNAI2, CXCL14, CPE, SOX11, TNS1, RUNX1T1, FOSL2, BCL11A, EFNA2, HSPG2, NAV2,
ARRDC4, ADGRG1, LGALS3BP, TUBB2B, ADAM12, ABAT, PTPRU, FOXC1, CACNA1H, SORCS2, PDLIM7, ANGPTL4, PLXNA2, ENO2, IGF1, RUNX1, REEP2, PCDH1, KIF26B, NFIX, IER3, GLIS3, SLC1A5, EMP3, TUBA1A,
SOX9, ID1, COL12A1, SEMA6B, DHRS3, ANPEP, KCNMA1, CITED2, FZD2, GADD45B, ADGRB2, MSX1, TUBB3, CLU, ZEB1, LAMB1, LFNG, RGS2, PRNP, SYT11, LLGL1, DUSP12, IRS1, FOSB, CRISPLD2,
POSTN, ADAMTS2, HIC1, TUBB2A, ATP6V0E2, DKK3, CPT1C, CDH13, EBF1, PRICKLE1, NELL2, RGS4, DNM1, SFRP1, GATA3, LINGO1, COL7A1, TLE2, PLAU, SPEG, PTPRN, LEF1, RTN2, CXXC5
